autosomal dominant intellectual developmental disorder 53
Homo sapiens, Alliance of Genome Resources disease annotations

An autosomal dominant intellectual developmental disorder that has material basis in heterozygous mutation in the CAMK2A gene on chromosome 5q32.

Identifier: DOID:0080228
Synonyms: autosomal dominant mental retardation 53; INTELLECTUAL DISABILITY, AUTOSOMAL DOMINANT 53; MRD53
Parent terms: is a autosomal dominant intellectual developmental disorder
Evidence codes: IAGP association of genotype and phenotype

Associated genes (1):
- CAMK2A (calcium/calmodulin dependent protein kinase II alpha): implicated, IAGP
